microRNA set: WASH3P
Species: Homo sapiens
Database: miEAA, NPInter mature

microRNAs (6):
- hsa-miR-149-3p
- hsa-miR-183-3p
- hsa-miR-214-5p
- hsa-miR-27b-3p
- hsa-miR-331-3p
- hsa-miR-93-3p
